microRNA set: TSC22D2
Species: Homo sapiens
Database: miEAA, NPInter precursor

microRNAs (5):
hsa-mir-148a, hsa-mir-148b, hsa-mir-29c, hsa-mir-320a, hsa-mir-6838
